Organism: Sus scrofa
Source: Gene Ontology annotations
Aspect: biological process
Evidence codes: IEA electronic annotation; ISS sequence or structural similarity

Genes annotated directly (2):
- F1RTW1: involved in, ISS
- NEUROD2 (neuronal differentiation 2): involved in, IEA

GO term: cellular response to electrical stimulus
Any process that results in a change in state or activity of a cell (in terms of movement, secretion, enzyme production, gene expression, etc.) as a result of an electrical stimulus.
Identifier: GO:0071257
Parent terms: is a response to electrical stimulus; is a cellular response to abiotic stimulus
